enoyl-CoA hydratase activity
Xenopus tropicalis, Gene Ontology annotations

Catalysis of the reaction: a 3-hydroxy-fatty acyl-CoA = a enoyl-CoA + H2O. This reaction usually occurs in the reverse direction, leading to the reduction of the double bound of enoyl-CoA in position 2 or 3. Specific reactions catalyzed include: a 4-saturated-(3S)-3-hydroxyacyl-CoA = a (3E)-enoyl-CoA + H2O and a (3S)-3-hydroxyacyl-CoA = a (2E)-enoyl-CoA + H2O.

Identifier: GO:0004300
Synonyms: 3-hydroxy-fatty acyl-CoA dehydratase; 3-hydroxyacyl-CoA dehydratase; short-chain enoyl-CoA hydratase activity
Parent terms: is a hydro-lyase activity
Child terms with annotated genes: 3-hydroxyacyl-CoA dehydratase activity (5)
Aspect: molecular function
Evidence codes: IBA biological aspect of ancestor; IEA electronic annotation

Genes annotated directly (6):
- auh (AU RNA binding protein/enoyl-CoA hydratase): enables, IEA; IBA
- echdc2 (enoyl-CoA hydratase domain containing 2): enables, IEA; IBA
- echs1 (enoyl-CoA hydratase, short chain, 1, mitochondrial): enables, IEA
- ehhadh (enoyl-CoA, hydratase/3-hydroxyacyl CoA dehydrogenase): enables, IEA
- hadha (hydroxyacyl-CoA dehydrogenase trifunctional multienzyme complex subunit alpha): enables, IEA; IBA
- hsd17b4 (hydroxysteroid (17-beta) dehydrogenase 4): enables, IBA

Further genes annotated to more specific terms (4):
hacd1, hacd4, hacd3, hacd2
